Organism: Homo sapiens
Source: DSigDB
Evidence: Therapeutic Target Database

Inhibitor (4):
AVPR1B, OXTR, AVPR1A, AVPR2

Compound: CHEMBL373968
